Organism: Canis lupus familiaris
Source: Gene Ontology annotations
Aspect: molecular function
Evidence codes: IEA electronic annotation

Genes annotated directly (1):
- UGT8 (UDP glycosyltransferase 8): enables, IEA

GO term: N-acylsphingosine galactosyltransferase activity
Catalysis of the reaction: N-acylsphing-4-enine + UDP-alpha-D-galactose = a beta-D-galactosyl-(1<->1')-N-acylsphing-4-enine + H+ + UDP.
Identifier: GO:0003851
Synonyms: 2-hydroxyacylsphingosine 1-beta-galactosyltransferase activity
Parent terms: is a UDP-galactosyltransferase activity
